Compounds and their targets, Probes & Drugs
Organism: Homo sapiens

PD084836: KCNH2 (cellular pActivity 5.0); HDAC1 (cellular pActivity 7.72)
PD082293: KCNH2 (cellular pActivity 5.0); HDAC1 (cellular pActivity 8.05)
MA-0204: KCNH2 (cellular pActivity 5.0); PPARA (cellular pActivity 5.16); PPARD (biochemical pActivity 8.1; cellular pActivity 9.4)
GlyT1 Inhibitor 1: KCNH2 (cellular pActivity 5.0); SLC6A9 (biochemical pActivity 7.1; cellular pActivity 7.26)
PD083189: KCNH2 (cellular pActivity 5.01); HDAC1 (cellular pActivity 7.66)
PD081650: KCNH2 (cellular pActivity 5.03); HDAC1 (cellular pActivity 7.54)
Daurisoline: KCNH2 (cellular pActivity 5.03); KCNE1 (cellular pActivity 4.28)
PD083642: KCNH2 (cellular pActivity 5.04); HDAC1 (cellular pActivity 7.62)
PD082420: KCNH2 (cellular pActivity 5.04); HDAC1 (cellular pActivity 7.8)
ABT-288: KCNH2 (cellular pActivity 5.05); HRH3 (modulator; biochemical pActivity 8.7; cellular pActivity 8.71)
GPR183 antagonist-3: KCNH2 (cellular pActivity 5.06); GPR183 (cellular pActivity 9.07)
PD083877: KCNH2 (cellular pActivity 5.06); HDAC1 (cellular pActivity 7.89)
PD134673: KCNH2 (cellular pActivity 5.07); EGFR (biochemical pActivity 8.28; cellular pActivity 6.39)
TNG-462: KCNH2 (cellular pActivity 5.07); PRMT5 (cellular pActivity 9.1)
PD192236: KCNH2 (cellular pActivity 5.07); TRPC6 (cellular pActivity 8.52)
CXCR7 modulator 2: KCNH2 (cellular pActivity 5.08); ACKR3 (cellular pActivity 7.9); CXCR4 (cellular pActivity 4.96)
EBP-IN-1: KCNH2 (cellular pActivity 5.09); EBP (cellular pActivity 7.41)
PD085333: KCNH2 (cellular pActivity 5.1); HDAC1 (cellular pActivity 7.64)
Glutaminase C Inhibitor 11: KCNH2 (cellular pActivity 5.12)
PD084678: KCNH2 (cellular pActivity 5.12); HDAC1 (cellular pActivity 7.96)
NA-014: KCNH2 (cellular pActivity 5.12); SLC1A2 (cellular pActivity 8.52)
Sigma-1 receptor antagonist 1: KCNH2 (cellular pActivity 5.16); SIGMAR1 (biochemical pActivity 8.97; cellular pActivity 8.96)
PD082781: KCNH2 (cellular pActivity 5.2); HDAC1 (cellular pActivity 7.57)
PD085074: KCNH2 (cellular pActivity 5.21); HDAC1 (cellular pActivity 8.1)
ACT-1004-1239: KCNH2 (cellular pActivity 5.24); ACKR3 (antagonist; biochemical pActivity 8.49; cellular pActivity 8.86)
PD189318: KCNH2 (cellular pActivity 5.24); SCN10A (biochemical pActivity 7.1; cellular pActivity 7.1)
Akt1/Akt2-IN-1: KCNH2 (cellular pActivity 5.25)
PD081630: KCNH2 (cellular pActivity 5.27); HDAC1 (cellular pActivity 7.92)
MYRTECAINE: KCNH2 (cellular pActivity 5.28)
PD132439: KCNH2 (cellular pActivity 5.31)
CHEMBL1774023: KCNH2 (cellular pActivity 5.38); AVPR1A (cellular pActivity 8.44)
Relugolix: KCNH2 (cellular pActivity 5.38); GNRHR (antagonist; biochemical pActivity 9.48; cellular pActivity 9.26; drug target)
PD082576: KCNH2 (cellular pActivity 5.38); HDAC1 (cellular pActivity 8.1)
PD182532: KCNH2 (cellular pActivity 5.46)
PD134307: KCNH2 (cellular pActivity 5.46); CCR5 (cellular pActivity 8.04)
PD082454: KCNH2 (cellular pActivity 5.5); HDAC1 (cellular pActivity 7.12)
NBD-14189: KCNH2 (cellular pActivity 5.52)
PD081143: KCNH2 (cellular pActivity 5.57); HDAC1 (cellular pActivity 7.89)
OXIPEROMIDE: KCNH2 (cellular pActivity 5.68); CHRM1 (cellular pActivity 6.4); DRD2 (cellular pActivity 8.26)
PD084268: KCNH2 (cellular pActivity 5.72); HDAC1 (cellular pActivity 7.77)
